Organism: Homo sapiens
Source: Harmonizome dataset Pathway Commons Protein-Protein Interactions
Set type: interacting protein
Association: protein-protein associations from low-throughput or high-throughput protein-protein interaction data
Measurement: association by data aggregation

Genes (3):
- BAG6 (BAG cochaperone 6)
- CRELD2 (CRELD disulfide isomerase 2)
- HNF4A (hepatocyte nuclear factor 4 alpha)

Set: REG1B
regenerating islet-derived 1 beta. This gene is a type I subclass member of the Reg gene family. The Reg gene family is a multigene family grouped into four subclasses, types I, II, III and IV based on the primary structures of the encoded proteins. This gene encodes a protein secreted by the exocrine pancreas that is highly similar to the REG1A protein. The related REG1A protein is associated with islet cell regeneration and diabetogenesis, and may be involved in pancreatic lithogenesis. Reg family members REG1A, REGL, PAP and this gene are tandemly clustered on chromosome 2p12 and may have arisen from the same ancestral gene by gene duplication. [provided by RefSeq, Jul 2008] (NCBI Entrez Gene Database, 5968)
Link: http://www.ncbi.nlm.nih.gov/gene/5968
